Disease: respiratory allergy
Species: Mus musculus
Database: Alliance of Genome Resources disease annotations
Description: An allergic disease that is located in the respiratory tract.
Identifier: DOID:0060496
Synonyms: airway allergy; airway hyper responsiveness; respiratory hypersensitivities; respiratory hypersensitivity
Parent terms: is a respiratory system disease; is a Immediate Hypersensitivity
Child terms with annotated genes: berylliosis (4); allergic bronchopulmonary aspergillosis (9); asthma (407); allergic rhinitis (120); extrinsic allergic alveolitis (18); allergic asthma (52)
Further genes annotated only to more specific terms: 424
Evidence codes: IEA electronic annotation

Associated genes (12):
- H2-Ab1 (histocompatibility 2, class II antigen A, beta 1): implicated via orthology, IEA based on HLA-DQB1 (Hsa)
- Nos3 (nitric oxide synthase 3, endothelial cell): implicated via orthology, IEA based on NOS3 (Hsa)
- Npsr1 (neuropeptide S receptor 1): implicated via orthology, IEA based on NPSR1 (Hsa)
- Nos2 (nitric oxide synthase 2, inducible): implicated via orthology, IEA based on Nos2 (Rno)
- Il13 (interleukin 13): implicated via orthology, IEA based on IL13 (Hsa)
- Dennd1b (DENN domain containing 1B): implicated via orthology, IEA based on DENND1B (Hsa)
- Tlr4 (toll-like receptor 4): implicated via orthology, IEA based on TLR4 (Hsa)
- Il17a (interleukin 17A): marker via orthology, IEA based on IL17A (Hsa)
- Irak4 (interleukin-1 receptor-associated kinase 4): implicated via orthology, IEA based on IRAK4 (Hsa)
- Mbl2 (mannose-binding lectin (protein C) 2): implicated via orthology, IEA based on MBL2 (Hsa)
- F2rl1 (F2R like trypsin receptor 1): implicated via orthology, IEA based on F2RL1 (Hsa)
- Cysltr1 (cysteinyl leukotriene receptor 1): implicated via orthology, IEA based on CYSLTR1 (Hsa)
